Organism: Sus scrofa
Source: Gene Ontology annotations
Aspect: biological process
Evidence codes: IEA electronic annotation; ISS sequence or structural similarity

Genes annotated directly (3):
- BGLAP (bone gamma-carboxyglutamate protein): involved in, ISS
- SERPINB1 (serpin family B member 1): involved in, IEA
- CCN3 (cellular communication network factor 3): involved in, IEA

GO term: type B pancreatic cell proliferation
The multiplication or reproduction of pancreatic B cells, resulting in the expansion of an pancreatic B cell population. Pancreatic B cell are cells of the pancreas that secrete insulin.
Identifier: GO:0044342
Synonyms: pancreatic B cell proliferation; pancreatic beta cell proliferation
Parent terms: is a epithelial cell proliferation
